Organism: Drosophila melanogaster
Source: Alliance of Genome Resources disease annotations
Evidence codes: IEA electronic annotation

Associated genes (5):
- CG7724 (uncharacterized protein): marker via orthology, IEA based on Hsd3b1 (Rno), Hsd3b2 (Rno)
- DAT (Dopamine transporter): marker via orthology, IEA based on Slc6a3 (Rno)
- Dop2R (Dopamine 2-like receptor): marker via orthology, IEA based on Drd2 (Rno)
- MRP (Multidrug-Resistance like Protein 1): marker via orthology, IEA based on Abcc3 (Rno)
- ple (pale): marker via orthology, IEA based on Th (Rno)

Disease: hyperprolactinemia
An acquired metabolic disease that has material basis in the presence of abnormally-high levels of prolactin in the blood.
Identifier: DOID:12700
Synonyms: HPRL; Hyperprolactinaemia; hyperprolactinemias; Inappropriate Prolactin Secretion; Inappropriate Prolactin Secretion Syndrome; pregnancy-related A-G syndrome
Parent terms: is a acquired metabolic disease; is a hyperpituitarism
